DNA damage response
Candida albicans SC5314, Gene Ontology annotations

Any process that results in a change in state or activity of a cell (in terms of movement, secretion, enzyme production, gene expression, etc.) as a result of a stimulus indicating damage to its DNA from environmental insults or errors during metabolism.

Identifier: GO:0006974
Synonyms: cellular DNA damage response; cellular response to DNA damage stimulus; response to genotoxic stress
Parent terms: is a cellular response to stress
Child terms with annotated genes: DNA repair (151); DNA damage tolerance (10); intrinsic apoptotic signaling pathway in response to DNA damage (1); signal transduction in response to DNA damage (28); DNA repair-dependent chromatin remodeling (5)
Aspect: biological process
Evidence codes: IBA biological aspect of ancestor; IDA direct assay; IEA electronic annotation; IEP expression pattern; IGI genetic interaction; IMP mutant phenotype

Genes annotated directly (29):
- ATG1 (serine/threonine protein kinase): acts upstream of or within, IMP PMID:38132782
- ATG11: acts upstream of or within, IMP PMID:38132782
- ATG13: acts upstream of or within, IMP PMID:38132782
- ATG17: acts upstream of or within, IMP PMID:38132782
- ATG18: acts upstream of or within, IMP PMID:38132782
- CSM3 (Csm3p): acts upstream of or within, IGI with CGD:CAL0000177845 PMID:26438292
- ESA1 (NuA4 histone acetyltransferase complex catalytic subunit): acts upstream of or within, IMP PMID:40795216
- FKH2 (forkhead family transcription factor): acts upstream of or within, IDA PMID:38921373
- GIN1 (chromatin-modulating protein): acts upstream of or within, IGI with CGD:CAL0000177845 PMID:26438292
- GST1 (Gst1p): acts upstream of or within, IMP PMID:39402632
- MCM1 (transcription factor): acts upstream of or within, IDA PMID:38921373
- MMS22 (Mms22p): acts upstream of or within, IMP PMID:26438292; IGI with CGD:CAL0000191783 PMID:26438292
- PPH3 (phosphoprotein phosphatase PP4 catalytic subunit): acts upstream of or within, IMP PMID:21890819
- PSY2 (Psy2p): acts upstream of or within, IMP PMID:21890819 | involved in, IBA
- RAD18 (E3 ubiquitin-protein ligase): acts upstream of or within, IMP PMID:39573927
- RAD52 (recombinase): acts upstream of or within, IGI PMID:39402632
- RAD57 (putative DNA-dependent ATPase): acts upstream of or within, IGI with CGD:CAL0000177845 PMID:26438292
- RAD6 (E2 ubiquitin-conjugating protein): acts upstream of or within, IEP PMID:10712706
- RAD7 (UV-damaged DNA-binding protein): acts upstream of or within, IGI PMID:39402632
- REV1: acts upstream of or within, IMP PMID:39619432
- RFA3: acts upstream of or within, IMP PMID:39126650
- RFX2 (Rfx2p): acts upstream of or within, IMP PMID:19252121
- RTT101 (cullin): acts upstream of or within, IGI with CGD:CAL0000177845 PMID:26438292; IMP PMID:26438292
- RTT109 (H3 histone acetyltransferase): acts upstream of or within, IEA | involved in, IBA
- SGS1 (ATP-dependent DNA helicase): acts upstream of or within, IMP PMID:21511048
- SHM1 (glycine hydroxymethyltransferase): acts upstream of or within, IMP PMID:39619432
- ULP2 (SUMO protease): acts upstream of or within, IMP PMID:36574460
- WSS1: acts upstream of or within, IMP PMID:32302440; IMP PMID:37080389
- YBL053 (Ybl053p): acts upstream of or within, IGI with CGD:CAL0000177845 PMID:26438292

Genes annotated directly: acts upstream of or within, IEA (9):
HHT2, CAALFM_C103270WA, CDC14, EAF3, HHT21, HST3, RVS167, CAALFM_C600260WA, CAALFM_C106630WA

Genes annotated directly: involved in, IBA (10):
- HRT2 (putative methyltransferase)
- SIR2 (Sir2p)
- DPB4 (DNA polymerase epsilon noncatalytic subunit)
- DNA2 (bifunctional ATP-dependent DNA helicase/ssDNA endodeoxyribonuclease)
- CKA2 (casein kinase 2 catalytic subunit)
- CAALFM_C501200WA (ADP-ribose 1''-phosphate phosphatase)
- CAALFM_C107050CA (ATP-dependent 5'-3' DNA helicase)
- UBA1 (E1 ubiquitin-activating protein)
- CKA1 (casein kinase 2 catalytic subunit)
- HST1 (histone deacetylase)

Further genes annotated to more specific terms (158):
ADAEC, AMN1, APN1, APN2, ARP8, BDF1, BMH1, CAALFM_C102390WA, CAALFM_C103260WA, CAALFM_C106120CA, CAALFM_C107280CA, CAALFM_C107610CA, CAALFM_C107980CA, CAALFM_C112830CA, CAALFM_C114050CA, CAALFM_C200350WA, CAALFM_C201490CA, CAALFM_C202290CA, CAALFM_C207200WA, CAALFM_C207530CA, CAALFM_C208380CA, CAALFM_C208420WA, CAALFM_C208740WA, CAALFM_C208950WA, CAALFM_C209480WA,
CAALFM_C300830CA, CAALFM_C301790CA, CAALFM_C302770CA, CAALFM_C304740CA, CAALFM_C305010CA, CAALFM_C306400CA, CAALFM_C306530WA, CAALFM_C400030CA, CAALFM_C400460CA, CAALFM_C400800WA, CAALFM_C402700WA, CAALFM_C403170WA, CAALFM_C403680CA, CAALFM_C404120CA, CAALFM_C407010CA, CAALFM_C407220CA, CAALFM_C500230CA, CAALFM_C503030WA, CAALFM_C504790CA, CAALFM_C600540WA, CAALFM_C600640CA, CAALFM_C600770CA, CAALFM_C700590WA, CAALFM_CR00060CA, CAALFM_CR01790CA,
CAALFM_CR03340CA, CAALFM_CR03440WA, CAALFM_CR03590CA, CAALFM_CR04120CA, CAALFM_CR04560CA, CAALFM_CR05560WA, CAALFM_CR07910CA, CAALFM_CR10000CA, CAALFM_CR10180WA, CAS1, CDC28, CDC45, CDC46, CDC47, CDC54, CDC7, DCP2, DDC1, DEM1, DLH1, DOT1, DPB2, DUN1, ESC4, EXO1,
FPG1, FUN30, GCN1, GCN2, GLC7, HAT1, HAT2, HMI1, HOF1, HTA1, HYS2, INO80, ISC1, LIG4, MCD1, MCM2, MCM3, MCM6, MEC1, MEC3, MGM101, MLH1, MLH3, MMS2, MMS21,
MOH1, MPH1, MRE11, MSH2, MSH3, MSH6, NTG1, OGG1, PIF1, PMS1, POL1, POL2, POL3, POL30, POL32, PRP19, PSF2, PSO2, PSP2, RAD1, RAD10, RAD14, RAD16, RAD2, RAD23,
RAD32, RAD4, RAD50, RAD51, RAD53, RAD54, RAD59, RAD9, RDH54, REV3, RFA1, RFA2, RFC1, RFC2, RFC3, RFC4, RFC5, RNH35, SDS22, SEF1, SEM1, SLD5, SLX4, SMC5, SMC6,
SPO11, TEL1, TFB3, TRA1, UBC13, UBC9, VID21, YKU80
